Organism: Saccharomyces cerevisiae S288C
Source: Gene Ontology annotations
Aspect: biological process
Further genes annotated only to more specific terms: 562
Evidence codes: IEA electronic annotation

Genes annotated directly: involved in, IEA (8):
DHR2 ECM16 LSM5 NAF1 PRP16 PRP2 PRP22 PRP43

GO term: ribonucleoprotein complex biogenesis
A cellular process that results in the biosynthesis of constituent macromolecules, assembly, and arrangement of constituent parts of a complex containing RNA and proteins. Includes the biosynthesis of the constituent RNA and protein molecules, and those macromolecular modifications that are involved in synthesis or assembly of the ribonucleoprotein complex.
Identifier: GO:0022613
Synonyms: ribonucleoprotein complex biogenesis and assembly; RNA-protein complex biogenesis
Parent terms: is a cellular component biogenesis
Child terms with annotated genes: protein-RNA complex assembly (196); ribosome biogenesis (471); ribosomal large subunit biogenesis (138); ribosomal small subunit biogenesis (153)
